Organism: Homo sapiens
Source: Enrichr library BioPlanet 2019
Set type: genes taking part in a curated pathway
Resource: https://tripod.nih.gov/bioplanet/

Genes (105):
AKT1, AKT2, AKT3, BAD, CBL, CBLB, CBLC, CDKN2A, CREB1, CYTH3, EEF2K, FGF1, FGF10, FGF11, FGF12, FGF13, FGF14, FGF16, FGF17, FGF18, FGF19, FGF2, FGF20, FGF21, FGF22,
FGF23, FGF3, FGF4, FGF5, FGF6, FGF7, FGF8, FGF9, FGFR1, FGFR2, FGFR3, FGFR3P1, FGFR4, FOXO1, FRS2, GAB1, GRB2, HRAS, KRAS, MAP2K1, MAP2K2, MAP2K3, MAP2K4, MAP2K5, MAP2K6,
MAP2K7, MAPK1, MAPK10, MAPK11, MAPK12, MAPK13, MAPK14, MAPK15, MAPK3, MAPK4, MAPK6, MAPK7, MAPK8, MAPK9, NRAS, PDPK1, PIK3CA, PIK3R1, PIK3R2, PLCG1, PLCG2, PRKCA, PRKCB, PRKCD, PRKCE,
PRKCG, PRKCH, PRKCI, PRKCQ, PRKCZ, PTPN11, RAF1, RPS6KA1, RPS6KA2, RPS6KA3, RPS6KA4, RPS6KA5, RPS6KA6, RPS6KB1, RPS6KB2, RPS6KB3, RPS6KC1, SDC2, SHC1, SHC2, SHC3, SHC4, SOAT1, SOS1, SOS2,
SPRY1, SPRY2, SPRY3, SPRY4, TCEAL1

Set: Fibroblast growth factor receptor pathway
